GO term: mCRD-mediated mRNA stability complex
Species: Mus musculus
Database: Gene Ontology annotations
Description: A protein complex that binds to, and promotes stabilization of, mRNA molecules containing the major coding region instability determinant (mCRD) by bridging the mCRD domain and the poly(A) tail of the mRNA. In human, it consists of CSDE1, HNRPD, PABPC1, PAIP1 and SYNCRIP.
Identifier: GO:0106002
Synonyms: major coding region determinant of instability-mediated mRNA stability complex; major coding region instability determinant-mediated mRNA stability complex; major coding region instability determinant-poly(A)-bridging complex; major coding-region determinant of instability - poly(A) tail-bridging complex; mCRD-poly(A)-bridging complex
Parent terms: is a protein-containing complex; part of cytosol
Aspect: cellular component
Evidence codes: IBA biological aspect of ancestor; IEA electronic annotation; ISO sequence orthology

Genes annotated directly (1):
- Csde1 (cold shock domain containing E1, RNA binding): part of, IBA; IEA; ISO

Genes annotated directly: part of, ISO (5):
Hnrnpd, Pabpc6, Pabpc1, Syncrip, Paip1
